PD139594
Homo sapiens, Probes & Drugs

Targets (4):
- F13A1 (coagulation factor XIII A chain): covalent; biochemical pActivity 5.6
- TGM1 (transglutaminase 1): biochemical pActivity 5.52
- TGM2 (transglutaminase 2): biochemical pActivity 7.85
- TGM3 (transglutaminase 3): covalent
